Disease: Abnormality of circulating adrenocorticotropin level
Species: Homo sapiens
Database: DisGeNET, all sources
UMLS: C4023574
Class: Finding

Score 0.1 to 0.3 (6):
MC2R, PRKAR1A, STAR, TXNRD2, NNT, MRAP
